Cell type: Macrophage-dendritic cell progenitor cell, Fetal liver
Species: Homo sapiens
Database: CellMarker 2.0
Papers: Comparative analysis of cell lineage differentiation during hepatogenesis in humans and mice at the single-cell transcriptome level. Cell research 2020 (PMID 32690901)
Tissue: Fetal liver
Condition: normal

Marker genes (2):
- CCR2 (C-C motif chemokine receptor 2): experiment (PMID 32690901)
- CSF1R (colony stimulating factor 1 receptor): experiment (PMID 32690901)
